Organism: Canis lupus familiaris
Source: Gene Ontology annotations
Aspect: cellular component
Evidence codes: IBA biological aspect of ancestor; IEA electronic annotation

Genes annotated directly (2):
- TRDN (triadin): is active in, IBA | located in, IEA
- JPH1 (junctophilin 1): located in, IEA

GO term: junctional sarcoplasmic reticulum membrane
The part of the sarcoplasmic reticulum membrane that contains calcium release channels, is devoted to calcium release and is juxtaposed to transverse tubule membrane. The junctional sarcoplasmic reticulum membrane consists of the junctional region of the terminal cisterna membrane.
Identifier: GO:0014701
Parent terms: is a sarcoplasmic reticulum membrane
